Leydig cell atrophy
Mus musculus, Mouse Genome Informatics, Mammalian Phenotype annotations of single-gene genotypes

acquired diminution of the interstitial cells that are found adjacent to the seminiferous tubules in the testicle and produce testosterone in the presence of luteinizing hormone (LH), associated with wasting as from death and reabsorption of cells, diminished cellular proliferation, decreased cellular volume, pressure, ischemia, malnutrition, reduced function or malfunction, or hormonal changes

Identifier: MP:0013599
Synonyms: atrophic Leydig cells
Parent terms: is a abnormal Leydig cell morphology

Genes whose perturbation gives this phenotype (2):
- Ddr2 (discoidin domain receptor family, member 2): Ddr2<slie>/Ddr2<slie> PMID:18483174
- Egr1 (early growth response 1): Egr1<tm1Jmi>/Egr1<tm1Jmi> PMID:8703054
